Organism: Homo sapiens
Source: DisGeNET, curated associations
Class: Disease or Syndrome

Associated genes (32):
- SLC6A3 (solute carrier family 6 member 3): score 0.40; CTD; 2 papers
- CNTNAP2 (contactin associated protein 2): score 0.31; CTD; 1 papers
- ADCY1 (adenylate cyclase 1): score 0.30; CTD; 1 papers
- ADCY8 (adenylate cyclase 8): score 0.30; CTD; 1 papers
- ADORA2A (adenosine A2a receptor): score 0.30; CTD; 1 papers
- BCHE (butyrylcholinesterase): score 0.30; CTD; 1 papers
- CALCA (calcitonin related polypeptide alpha): score 0.30; CTD; 2 papers
- CCK (cholecystokinin): score 0.30; CTD; 2 papers
- CRHR1 (corticotropin releasing hormone receptor 1): score 0.30; CTD; 1 papers
- DRD1 (dopamine receptor D1): score 0.30; CTD; 1 papers
- DRD2 (dopamine receptor D2): score 0.30; CTD; 2 papers
- DRD3 (dopamine receptor D3): score 0.30; CTD; 1 papers
- FOS (Fos proto-oncogene, AP-1 transcription factor subunit): score 0.30; CTD; 1 papers
- GABBR1 (gamma-aminobutyric acid type B receptor subunit 1): score 0.30; CTD; 1 papers
- GCG (glucagon): score 0.30; CTD; 1 papers
- GRIA1 (glutamate ionotropic receptor AMPA type subunit 1): score 0.30; CTD; 2 papers
- GRIA2 (glutamate ionotropic receptor AMPA type subunit 2): score 0.30; CTD; 1 papers
- HTR2A (5-hydroxytryptamine receptor 2A): score 0.30; CTD; 2 papers
- HTR2C (5-hydroxytryptamine receptor 2C): score 0.30; CTD; 1 papers
- IL2 (interleukin 2): score 0.30; CTD; 1 papers
- MAP6 (microtubule associated protein 6): score 0.30; CTD; 1 papers
- NGF (nerve growth factor): score 0.30; CTD; 1 papers
- NPY (neuropeptide Y): score 0.30; CTD; 1 papers
- NPPC (natriuretic peptide C): score 0.30; CTD; 1 papers
- NTRK2 (neurotrophic receptor tyrosine kinase 2): score 0.30; CTD; 2 papers
- NTS (neurotensin): score 0.30; CTD; 2 papers
- OXT (oxytocin/neurophysin I prepropeptide): score 0.30; CTD; 1 papers
- SNCG (synuclein gamma): score 0.30; CTD; 1 papers
- TH (tyrosine hydroxylase): score 0.30; CTD; 1 papers
- DISC1 (DISC1 scaffold protein): score 0.30; CTD; 1 papers
- GIT1 (GIT ArfGAP 1): score 0.30; CTD; 1 papers
- NPS (neuropeptide S): score 0.30; CTD; 1 papers

Disease: Hyperkinesia
UMLS: C3887506
